Set: Chikungunya virus full_polyprotein 1..2474
Species: Homo sapiens
Database: Enrichr library Virus-Host PPI P-HIPSTer 2020
Set type: human proteins that interact, or are predicted to interact, with a virus or viral protein
Resource: http://phipster.org/

Genes (34):
- ATM (ATM serine/threonine kinase)
- BAG3 (BAG cochaperone 3)
- BIN1 (bridging integrator 1)
- BRCA1 (BRCA1 DNA repair associated)
- CDK2 (cyclin dependent kinase 2)
- ELAVL1 (ELAV like RNA binding protein 1)
- EP300 (EP300 lysine acetyltransferase)
- EZR (ezrin)
- FN1 (fibronectin 1)
- GRB2 (growth factor receptor bound protein 2)
- GSK3B (glycogen synthase kinase 3 beta)
- HSPA4 (heat shock protein family A (Hsp70) member 4)
- ITGA4 (integrin subunit alpha 4)
- MSN (moesin)
- NDUFA9 (NADH:ubiquinone oxidoreductase subunit A9)
- NPM1 (nucleophosmin 1)
- PFAS (phosphoribosylformylglycinamidine synthase)
- RAD23B (RAD23 nucleotide excision repair protein B)
- RB1 (RB transcriptional corepressor 1)
- RBL1 (RB transcriptional corepressor like 1)
- RBL2 (RB transcriptional corepressor like 2)
- SFN (stratifin)
- STAT3 (signal transducer and activator of transcription 3)
- SUMO2 (small ubiquitin like modifier 2)
- TP53 (tumor protein p53)
- TRIM28 (tripartite motif containing 28)
- U2AF2 (U2 small nuclear RNA auxiliary factor 2)
- VCP (valosin containing protein)
- YWHAB (tyrosine 3-monooxygenase/tryptophan 5-monooxygenase activation protein beta)
- YWHAE (tyrosine 3-monooxygenase/tryptophan 5-monooxygenase activation protein epsilon)
- YWHAG (tyrosine 3-monooxygenase/tryptophan 5-monooxygenase activation protein gamma)
- YWHAH (tyrosine 3-monooxygenase/tryptophan 5-monooxygenase activation protein eta)
- YWHAQ (tyrosine 3-monooxygenase/tryptophan 5-monooxygenase activation protein theta)
- YWHAZ (tyrosine 3-monooxygenase/tryptophan 5-monooxygenase activation protein zeta)
